Disease: immunodeficiency 84
Species: Xenopus tropicalis
Database: Alliance of Genome Resources disease annotations
Description: A primary immunodeficiency disease that is characterized by recurrent sinopulmonary infections from childhood associated with low levels of B cells and impaired early B-cell development and that has material basis in heterozygous mutation in the IKZF3 gene on chromosome 17q12-q21.
Identifier: DOID:0061054
Synonyms: IMD84
Parent terms: is a autosomal dominant disease; is a primary immunodeficiency disease
Evidence codes: IEA electronic annotation

Associated genes (1):
- ikzf3 (IKAROS family zinc finger 3): implicated via orthology, IEA based on IKZF3 (Hsa)
